GO term: erythropoietin-mediated signaling pathway
Species: Homo sapiens
Database: Gene Ontology annotations
Description: The series of molecular signals initiated by erythropoietin (EPO) binding to the erythropoietin receptor (EPO-R) on the surface of a target cell, and ending with the regulation of a downstream cellular process, e.g. transcription.
Identifier: GO:0038162
Synonyms: EPO-R signaling pathway; erythropoietin receptor signaling pathway
Parent terms: is a cytokine-mediated signaling pathway; part of cellular response to erythropoietin
Aspect: biological process
Evidence codes: IBA biological aspect of ancestor; IDA direct assay; IEA electronic annotation; IMP mutant phenotype; ISS sequence or structural similarity; NAS non-traceable author statement

Genes annotated directly (6):
- RHEX (regulator of hemoglobinization and erythroid cell expansion): involved in, IMP PMID:25092874
- EPOR (erythropoietin receptor): involved in, IDA PMID:2163696; IDA PMID:9774108; NAS PMID:9774108; IBA; 1 more
- JAK2 (Janus kinase 2): involved in, IDA PMID:9657743
- STAT5B (signal transducer and activator of transcription 5B): involved in, IDA PMID:9657743
- KIT (KIT proto-oncogene, receptor tyrosine kinase): involved in, ISS; IEA
- EPO (erythropoietin): involved in, IMP PMID:28283061; IDA PMID:9722506; IDA PMID:9774108; NAS PMID:9774108; 1 more

Complexes and other annotated entities (1):
- Erythropoietin receptor-ligand complex: involved in, NAS PMID:9774108
